Organism: Mus musculus
Source: MSigDB 2026.2.Mm, Mammalian Phenotype Ontology

Members (478):
Glmp, Lect2, Acsm3, Rc3h1, Cyp1a1, Il6ra, Adamts7, Kl, Hmox1, Hnf1a, Cluh, Mark3, Onecut1, Klf15, Zfp871, Mcm3, Ercc1, Ikbkb, Cebpb, Cln3, Tgfbr2, Sptbn1, Muc1, Gjb1, Clspn,
Pex2, Il4ra, Bccip, Il6, Nr1i2, Ppia, Hint2, Pgrmc1, Mlxipl, Map3k14, Nfe2l2, Krt8, Ccng1, Vasn, Fbxl4, Gba2, Angptl3, Il10, Nono, Gpd1, Akr1a1, Rragc, Sel1l, Gpr132, Sike1,
F2r, Sh3bp2, Nr3c1, Jun, Abcc2, Nr1h4, Lrp5, Mir122, Socs2, Galc, Igf2, Lpcat3, Unc93b1, Abcg5, Cyp8b1, Hacd2, Fes, Ikbkg, Acadvl, Slco1a1, Polb, Senp1, Lpin1, C4b, Pctp,
Sirt3, C9orf72, Dhcr7, Foxp3, Egr1, Pemt, Myh10, Bbs4, Lta, Lgals3, Acox1, Insr, Slc38a10, C3, Cygb, Col1a1, Lepr, Lbp, Trp53, Sec61a1, AA467197, Ctsl, Rb1cc1, Klb, Otc,
Mir149, Nfkb1, Nlrp1a, Epo, Prdx6, Wwox, Efs, Fan1, Cox6a1, Scd2, Lep, Lyn, Sod2, Pecam1, Erfe, Cxcl12, Jarid2, Fhip2b, Kif12, Scarb1, Gfer, Pcsk9, Socs1, Slco1b2, Rpgrip1l,
Dennd1a, Nfkb2, Pdss2, Igfbp1, Sumf1, Asgr1, Pkhd1, Xcl1, Bco2, Mgat3, Akap12, Fech, Abcg8, Nat1, Nadk2, Chrm3, Gys1, Mc4r, Asl, Clock, Invs, Fah, Ldlr, Tab2, mt-Tl1,
Upp1, Ces2a, Atp8a2, Nf1, Zfp36, Trim24, Blvra, Serpine1, Tbc1d10a, Gys2, Fga, Tnfaip8l2, Tm4sf5, Ncoa5, Jund, Shmt1, Stard10, Il2rb, Rela, Acox2, Serpinc1, Cyp1a2, Ccar2, Tlr7, Msmp,
H6pd, Prop1, Faim, Moap1, Npc1l1, Plg, Slc22a1, Habp2, Sult1a1, Plau, Map2k4, Relb, Adar, Hhex, Mta2, Slco1a4, Ifng, Lmna, Ccs, Prf1, Rad18, Ccndbp1, Sat1, Rxra, Sec24a,
Nckap1l, Slu7, Bloc1s4, Urah, Amfr, Bub1b, Tnfrsf1a, Dguok, Creld2, P2ry13, Hsd11b1, Sox17, Mrs2, Aldob, Proc, Jag1, Asah1, Thra, Jak1, Abcb4, Tymp, Il12rb2, Mrtfb, Sidt2, Orm2,
Picalm, Pygl, C1qtnf2, Soat2, Fasl, Chrm2, Slc16a2, Timp3, Abcb11, Tnfsf10, Ppargc1a, Mefv, Dusp22, Cyp19a1, Crem, Baz2b, Grn, Ttc7, Cdk2, Them5, Pkd2, Sptb, Letm1, Lrp6, Ptprc,
Gcgr, Bcl6, Cd38, Cyp4f14, Aldh2, C1qtnf9, Lat, Slc19a3, Slc16a13, Pon3, Rbp1, Chrm4, Sgms2, Ramp2, Dsel, Ak6, Meis2, Clcn3, Agpat2, Atp10a, Cox14, Upk1a, Pex7, Gpam, Selenop,
Il22, Sting1, Uros, Slc20a1, Gclc, Stat1, Mat1a, Cbs, Ptk2, Fabp1, Atp7b, Slc27a5, Slc25a47, Crtc2, Elovl6, Ccr5, C1qtnf12, Nr0b2, Pink1, Tank, Plaur, Rnf139, Ilrun, Cyp7a1, Fcgr2b,
Slc26a1, Mycn, Prox1, Nrbf2, Slc43a2, Stab2, Cyth3, Ahr, Bin3, Raf1, Il2, Ces1d, Stat5b, Cys1, F2rl1, Tlr4, Phyh, Abcg2, Tnfrsf12a, Gfm1, Tbk1, Degs1, Esrp2, Reg2, Cyp2a12,
C3ar1, Slc10a2, Prkdc, mt-Nd6, Tet2, Nwd1, Spta1, Adm, Metrnl, Inha, Malrd1, Pxmp2, Cftr, Lmf1, Adm2, Tcf7l2, Cd36, Ms4a7, Krt18, Abca5, Polg, Glrx2, Ift88, Pilra, Apoe,
Nme1, Abtb2, Gstz1, Mapk9, Selenov, Acot13, Mug1, Lama4, Top1mt, Bcs1l, Ifnar1, Sod1, Cacna2d2, Ccdc134, Nr1h3, Fdxr, Ifngr1, Tnf, Nsun2, Abcb10, Chd2, Vnn1, Lpo, Foxo6, Fas,
Xbp1, Uqcrfs1, Sirt7, Tdg, Tnfaip3, Kmo, Tnip1, Uaca, Hmgcr, Ces1g, Pank1, Epor, Clec4g, Lig4, Arv1, Lif, Aire, Adamts3, Hsd17b13, Fkbp1a, Sik3, Golm1, Sart1, Elovl5, Pzp,
Pip4k2c, Ncoa6, Mrps12, As3mt, Tgfb1, Arsk, Pex1, Arih2, Ank1, Rhbdf2, Gba1, Apoa1, Tpi1, Slc40a1, Cd44, Rhbdd3, Hoga1, Ctnnb1, Man2a1, Scara5, Tpd52l2, Fgf21, Dcaf11, Klrc1, Aldh1a1,
Mtfmt, Mpzl3, Adcy9, Ccr2, Rbck1, Cebpa, Ass1, Galt, Abcc12, Tll1, Tnnt3, Bckdhb, Agrp, Or10p1, Pkd1, Tk1, Slc13a5, Prkab1, Eif6, Cyp2c70, Colgalt1, Slc10a1, Trim27, Atp8b1, Slc25a17,
Pisd, Tnfrsf13b, Slc13a1, Entpd5, Xylt2, Slc39a14, Atxn2, Lpin2, Cav1, Gramd1c, Iqgap2, Nos3, Mrps34, Cdk5rap3, Ifih1, Selenof, E2f2, Retnlb, Lpin3, Ghrh, Ada, Rgn, Hgsnat, Scp2, Arl3,
Dbi, Dtx1, Pnpla2

Gene list: MP_ABNORMAL_HEPATOBILIARY_SYSTEM_PHYSIOLOGY
any functional anomaly of the tissues of the liver or biliary system
Exact source: MP:0002139
